Organism: Homo sapiens
Source: Probes & Drugs

Targets (4):
- GRIA1 (glutamate ionotropic receptor AMPA type subunit 1): biochemical pActivity 5.89
- GRIA2 (glutamate ionotropic receptor AMPA type subunit 2): biochemical pActivity 5.89
- GRIA3 (glutamate ionotropic receptor AMPA type subunit 3): biochemical pActivity 5.89
- GRIA4 (glutamate ionotropic receptor AMPA type subunit 4): biochemical pActivity 5.89

Compound: (Rac)-Dencichin
